ARHGAP11A (Homo sapiens): relations recorded in curated interaction databases

ARHGAP11A interacts with ACTB (IntAct/BioGRID) [PMID 26496610]; ANLN (IntAct/BioGRID) [PMID 26496610]; APEX1 (BioGRID) [PMID 28986522]; ATF2 (BIND) [PMID 15546613]; CALD1 (IntAct/BioGRID) [PMID 32203420]; CAPZA2 (IntAct/BioGRID) [PMID 26496610, 35271311]; CD2AP (BioGRID) [PMID 35271311]; CKB (BioGRID) [PMID 32203420]; CPSF1 (IntAct/BioGRID) [PMID 32203420]; CPSF2 (BioGRID) [PMID 32203420]; CREB1 (BIND) [PMID 15688015]; CSNK1E (IntAct/BioGRID) [PMID 32203420]; DBN1 (IntAct/BioGRID) [PMID 26496610]; DCAF7 (BioGRID) [PMID 32203420]; DCTN1 (BioGRID) [PMID 35271311]; DDX42 (IntAct/BioGRID) [PMID 32203420]; E2F1 (BIND) [PMID 11799066, 11799067]; E2F4 (BIND) [PMID 11799066, 11799067, 15525513, 15782160]; FBXO38 (BioGRID) [PMID 30804394]; FIP1L1 (BioGRID) [PMID 32203420]; FLNA (IntAct/BioGRID) [PMID 26496610]; GSN (IntAct/BioGRID) [PMID 32203420]; H2BC10 (IntAct/BioGRID) [PMID 25281560]; H2BC4 (IntAct/BioGRID) [PMID 25281560]; H2BC6 (IntAct/BioGRID) [PMID 25281560].
ARHGAP11A interacts with H2BC7 (IntAct/BioGRID) [PMID 25281560]; H2BC8 (IntAct/BioGRID) [PMID 25281560]; H3-3A (BioGRID) [PMID 36089195]; H3-3B (BioGRID) [PMID 36089195]; H3C1 (IntAct/BioGRID) [PMID 25281560, 36089195]; H3C10 (IntAct/BioGRID) [PMID 25281560, 36089195]; H3C11 (IntAct/BioGRID) [PMID 25281560, 36089195]; H3C12 (IntAct/BioGRID) [PMID 25281560, 36089195]; H3C2 (IntAct/BioGRID) [PMID 25281560, 36089195]; H3C3 (IntAct/BioGRID) [PMID 25281560, 36089195]; H3C4 (IntAct/BioGRID) [PMID 25281560, 36089195]; H3C6 (IntAct/BioGRID) [PMID 25281560, 36089195]; H3C7 (IntAct/BioGRID) [PMID 25281560, 36089195]; H3C8 (IntAct/BioGRID) [PMID 25281560, 36089195]; H4C1 (BioGRID) [PMID 30804502]; H4C11 (BioGRID) [PMID 30804502]; H4C12 (BioGRID) [PMID 30804502]; H4C13 (BioGRID) [PMID 30804502]; H4C14 (BioGRID) [PMID 30804502]; H4C15 (BioGRID) [PMID 30804502]; H4C16 (BioGRID) [PMID 30804502]; H4C2 (BioGRID) [PMID 30804502]; H4C3 (BioGRID) [PMID 30804502]; H4C4 (BioGRID) [PMID 30804502]; H4C5 (BioGRID) [PMID 30804502].
ARHGAP11A interacts with H4C6 (BioGRID) [PMID 30804502]; H4C8 (BioGRID) [PMID 30804502]; H4C9 (BioGRID) [PMID 30804502]; HNF1A (BIND) [PMID 14988562]; HNF4A (BIND) [PMID 14988562]; HSPE1 (BioGRID) [PMID 32203420]; IQGAP1 (IntAct/BioGRID) [PMID 26496610]; JUN (BIND) [PMID 15546613, 15688015]; JUND (BIND) [PMID 15688015]; KIF14 (BioGRID) [PMID 31586073]; LTF (IntAct/BioGRID) [PMID 32203420]; MYC (BioGRID) [PMID 35013218, 36424410]; MYH9 (IntAct/BioGRID) [PMID 26496610]; MYO18A (IntAct/BioGRID) [PMID 26496610]; MYO19 (IntAct/BioGRID) [PMID 26496610]; MYO1C (IntAct/BioGRID) [PMID 26496610]; MYO5C (IntAct/BioGRID) [PMID 26496610]; NHERF2 (IntAct/BioGRID) [PMID 32203420]; NSRP1 (IntAct/BioGRID) [PMID 32203420]; NUDT21 (BioGRID) [PMID 32203420]; NXF1 (BioGRID) [PMID 22658674]; PALM2AKAP2 (IntAct/BioGRID) [PMID 32203420]; PCNA (BioGRID) [PMID 32203420]; POLR2A (BIND) [PMID 15899964]; PPP1CB (IntAct/BioGRID) [PMID 26496610].
ARHGAP11A interacts with PPP1R12A (BioGRID) [PMID 32203420]; PRP4K (IntAct/BioGRID) [PMID 32203420]; PRPF38A (IntAct/BioGRID) [PMID 32203420]; PSMB6 (IntAct/BioGRID) [PMID 32203420]; PTMA (IntAct/BioGRID) [PMID 32203420]; RBL2 (BIND) [PMID 15525513]; RCL1 (IntAct/BioGRID) [PMID 32203420]; RHOA (BioGRID) [PMID 32203420]; RHOB (BioGRID) [PMID 34079125]; RNF123 (BioGRID) [PMID 29676528]; SCARB2 (IntAct/BioGRID) [PMID 30833792]; SEPTIN2 (BioGRID) [PMID 32203420]; SF1 (IntAct/BioGRID) [PMID 32203420]; SF3A1 (BioGRID) [PMID 32203420]; SFN (IntAct/BioGRID) [PMID 15778465]; SLX4 (BioGRID) [PMID 37071664]; SYNPO (IntAct/BioGRID) [PMID 26496610]; TAF1 (BIND) [PMID 15899964, 15988478]; THOC1 (IntAct/BioGRID) [PMID 32203420]; TPM3 (IntAct/BioGRID) [PMID 32203420]; TRIM25 (BioGRID) [PMID 29117863]; TWF1 (BioGRID) [PMID 35271311]; UTP4 (IntAct/BioGRID) [PMID 32203420]; VMP1 (IntAct/BioGRID) [PMID 30833792]; VTN (IntAct/BioGRID) [PMID 28514442].
ARHGAP11A interacts with WDR82 (IntAct/BioGRID) [PMID 32203420].